Set: LBX2 human tf ARCHS4 coexpression
Species: Homo sapiens
Database: Enrichr library ARCHS4 TFs Coexp
Set type: genes whose expression correlates most with the named gene across public RNA-seq samples
Resource: http://amp.pharm.mssm.edu/archs4

Genes (299):
CARS2, PCDHGB8P, LDHAP4, AGAP6, UTP23, RPL7P61, KLRD1, AC025263.3, RPL29P7, RP11-256G5.1, RP11-403I13.4, AMT, RP11-84A14.6, ASPSCR1, RPL12P26, ABHD16A, RP11-269C4.1, RP11-548N1.1, RP11-364P2.2, BMS1P3, RP11-248J23.7, RPL21P2, EXOC3L2, ASGR1, UGP2,
SNX11, RP11-332L8.1, CTD-2547E10.6, ZRANB1, SLC35A4, RPL23AP90, FGFR1OP2, USP21, RP11-6C10.1, RP11-369K16.1, NCK1, AP000797.1, LYPLA2P1, RP11-505K9.4, PDPK2P, MAP3K5, RP5-1107A17.2, RPL12P41, SNAP29, GAB3, WDR37, NAPA, RPL23AP11, MST1P2, RP11-386M24.4,
MTND1P8, RPS23P5, FGF22, P4HTM, UPRT, TRBV5-5, RPL29P30, RP1-102E24.9, PET117, SDHAF2, RPS15AP40, SF3A3P1, RPSAP44, MTND2P38, RP11-209A2.1, CEACAM20, RP11-303G3.6, ZFP57, AC093724.2, PMS2P3, GS1-531I17.3, LEAP2, RP11-64B16.2, RP11-134E15.2, SERPINF2,
MLXIPL, CXorf38, CTB-134H23.3, LDHAP2, HDDC3, BTF3P5, PIP4K2A, ZNF354C, PIAS2, RPS23P1, AC006445.7, RPL21P121, INPP5B, RHBG, SEC16B, XX-FW81066F1.2, CREB1, GPR141, RPL21P6, LINC00674, RP11-106M7.4, RP4-778K6.1, RP11-343C2.7, AP000721.4, THTPA,
NPM1P31, SULT1A3, AXIN1, RP1-130G2.1, ZNF563, UBE2Q1, RP5-937E21.8, PEX2, AC104634.3, ETFA, ZNF583, CTTN, ZC3HAV1, IL15RA, TRGV8, MAT2B, NANOGNB, RPS6KB2, RPL21P50, UBBP1, SSX2IP, SEPHS2, MALL, BMS1P7, ANG,
RPSAP2, RP11-75L1.2, PIGH, CCDC66, AC027682.1, PDZK1P1, RP11-216N21.1, TPT1P6, ILK, KRT18P41, PKD1L2, ZNF335, SEC24B, RP11-504P24.3, RP11-53I6.1, COMTD1, CDRT15, RP11-297B17.2, DHX16, AC009963.3, PLGLB2, TPT1P5, LSM1, RP11-798K23.5, RP11-532L16.1,
RPL7P23, CTC-329H14.1, MBOAT2, SFR1, SLX4, BCKDK, RPL36AP55, TRBV5-1, ITGA2B, HSPA8P5, RP11-254A17.1, COQ8B, BPHL, NPM1P36, CENPK, SUMO2P20, EEF1A1P32, BATF, RPL7AP58, CSPG4P5, RP11-64D22.5, EEF1A1P26, HDAC10, RPL21P12, MAD2L1BP,
AC019206.1, ATXN1, RPL7P45, SUMO3, RP11-382B18.5, ATF6B, MGAM2, IMPA1P1, RP11-146B14.1, HLA-K, C3orf85, GLUD1P6, RPL21P127, RP11-359H3.1, SMIM31, TMEM218, RPS15AP5, RPL21P112, POGLUT1, RP11-112N19.1, OPLAH, ABCB1, RP11-58A11.2, RPL12P20, GUSB,
CAPN11, RP11-141C7.5, C3orf62, NCAPH2, LEKR1, TPST2, RNF186, RPL5P3, HFE, UBA52P7, CTB-95D12.1, RP11-333A23.1, C10orf143, C3orf52, RPS3AP43, LTB4R2, TRPC6, GMPPB, RTN3P1, PPIAP16, CTD-2643K12.1, AC093616.4, NDC1, RPL12P35, GP9,
SLC44A1, TDGP1, SLIRP-OT1, CTD-2349B8.1, RP4-597J3.1, PPP2R2D, ULK3, PITPNB, PLGLA, ZBTB45P1, PTCHD3P1, HSPA8P7, RP11-200A13.2, C2, AC009977.1, RP11-229M1.2, HEATR4, RP11-345P4.6, CLCF1, PROC, XXBAC-BPG248L24.12, LKAAEAR1, RP1-130L23.1, TMEM183A, HSPA8P4,
AL021546.6, RP11-147K6.2, OR2C3, SLC67A1, FYN, SULT1A4, RPSAP76, GFOD1, HAUS8, UBE2D4, C16orf54, RP11-1223D19.2, RP5-1057J7.1, RP11-903H12.5, CIROZ, CHP1, ST3GAL6, CMC1, UBA52P5, RP11-490G8.1, LDHAP7, RSU1P2, RP11-123K3.4, RPL37P25, RP11-360O19.5,
SAXO5, SLC47A2, NBPF5P, RP11-403P17.5, HSPA8P14, INHBE, AL022237.3, RMDN1, HIVEP3, ASGR2, SLC35G2, ERN1, XRCC6P3, RPF2, TMEM230, REV3L, RPL19P11, POP1, RP11-451M19.2, PHKA2, TRAV12-1, FTH1P16, PARL, MROH8
